Organism: Homo sapiens
Source: Enrichr library Rummagene kinases
Set type: gene sets mined from supplementary tables of open-access papers
Resource: https://rummagene.com/

Genes (375):
ABAT, ABCC2, ABTB1, ACD, ACSS2, ADCY7, ADGRG1, AGER, AGRN, ALS2, ALS2CL, AMDHD2, AMT, ANKRD9, AP2A1, ARHGAP21, ARHGAP45, ARHGEF16, ARL4C, ARMC6, ASAP3, ASTE1, ATAD3A, ATAD3B, ATAD3C,
ATG4B, ATP5F1D, ATR, B3GNT3, BAX, BCAT2, BCKDK, BNIPL, BRD4, BRF1, BRSK1, CAMKK1, CARMIL3, CCDC38, CCDC40, CCPG1, CDC16, CELSR1, CEP164, CEP72, CEP95, CES3, CFAP46, CFAP74, CHAF1A,
CHCHD5, CHD3, CHPT1, CHRD, CHTOP, CIAO3, CILK1, CNEP1R1, CNIH4, CNTRL, COG1, COL4A5, COL7A1, COMMD4, COQ6, CPSF4, CRELD1, CSK, CTC1, CTNS, CXXC1, DCTN1, DCUN1D2, DDAH1, DDRGK1,
DDX11, DDX11L8, DDX12P, DDX5, DEDD, DENND2B, DENND4B, DGKQ, DMTN, DNAJB13, DNAJC4, DNHD1, DNMT3A, DNPEP, EDC3, EDC4, EIF4G1, ELOVL6, ENO2, EOLA1, EOLA2, EPHB3, EPOR, EPS8L2, ERCC3,
ESAM, ESR2, FAM167B, FAM227B, FANCA, FASTK, FBXO27, FDFT1, FHOD1, FITM1, FYRD1, GANC, GAS2L1, GBP1, GBP2, GBP3, GCAT, GDPD3, GFOD2, GLUL, GNB3, GORASP1, GPN2, GPR155, GPR75,
GRIN1, GRIN3B, GTF2IRD1, HAGHL, HDAC10, HDAC6, HGH1, HMCN2, HPS1, HRAS, HROB, HSDL1, HSH2D, HSPA8, ICE1, IFT140, INF2, INO80E, INPPL1, IREB2, ITIH4, IZUMO4, KCTD18, KIAA0586, KIFC2,
KLC2, KLK6, KNOP1, KRABD5, LARGE2, LBX2, LEKR1, LGALS9, LGALS9B, LGALS9C, LIMK2, LINS1, LPCAT4, LRRC40, LRTOMT, LTO1, LZTR1, LZTS1, MAMDC4, MAP1S, MAP4K1, MAP7D1, MAT2A, MAZ, MED12,
MED24, MED6, MELTF, MFAP3L, MIB2, MID1IP1, MIF4GD, MKI67, MKNK1, MMP28, MON2, MOSMO, MPDU1, MPP3, MRPL4, MRS2, MSANTD4, MSL1, MTA1, MTCL2, MTERF3, MTHFR, MTMR3, MXD3, MYG1,
MYNN, MYO9B, NAA10, NAGK, NAGS, NAPA, NAPRT, NCSTN, NDUFAF6, NDUFB4, NEO1, NEURL4, NFRKB, NGDN, NICN1, NLRP1, NLRP2, NLRP7, NMT1, NOL12, NOP16, NOP2, NPHP3, NR2C2AP, NR4A2,
NUDT6, NUP85, OAS3, OBSCN, OCEL1, OGFOD1, OPLAH, ORC2, OTUB1, PACS2, PAFAH1B3, PAPLN, PARP10, PAXX, PCNT, PDE2A, PELP1, PGAP3, PHF8, PHKA1, PICK1, PIGB, PIGO, PITRM1, PLCB2,
PLEKHG5, PLXNB1, PMEL, PML, POLD2, PPIP5K1, PPM1N, PRICKLE3, PROM2, PRR14, PTS, PUM1, QSOX2, RAD51AP1, RASAL1, RBIS, RBM26, RCN2, REC8, RFXANK, RGL3, RNASE1, RNF146, RNF183, RNF44,
RUSC2, SAFB2, SAMD9L, SDHA, SEC62, SETD1B, SFXN2, SGSM3, SH3RF2, SH3TC1, SHFL, SHOC1, SIGIRR, SLC23A3, SLC25A10, SLC26A6, SLC26A7, SLC33A1, SLC35E1, SLC44A5, SLC8B1, SLCO4A1, SLX4, SMC4, SMG5,
SMG9, SMO, SMPD2, SNAPC3, SOBP, SOX15, SP100, SRPK3, SRSF5, SSR1, STK26, STK32C, STK36, STRADA, STYX, SUPT5H, SYNPO, SYTL1, TAF1C, TAP2, TARS1, TBC1D2B, TCIRG1, TCTN1, TEC,
TERT, TFEB, TFR2, TGFA, THBS3, TMEM106C, TMEM120A, TMEM184A, TMEM191B, TMEM191C, TMEM201, TMEM218, TMEM63C, TMEM91, TNS4, TOMT, TRERF1, TRIP6, TTC9C, TTLL4, TTYH3, UBP1, UBR1, UQCC1, USP31,
USP36, VAMP2, VASH1, VCPKMT, VPS45, WAC, WBP2, WDR11, WRAP73, YIF1B, ZBTB40, ZC3H14, ZDHHC24, ZDHHC8, ZFC3H1, ZFP30, ZFYVE19, ZNF182, ZNF266, ZNF296, ZNF561, ZNF562, ZNF76, ZSWIM8, ZWILCH

Gene list: PMC7479136-41467 2020 18259 MOESM6 ESM.xlsx-IR-Unnamed 36 INSR
Study: PMC7479136
